Opitz-G syndrome, type 2
Homo sapiens, DisGeNET, all sources

UMLS: C1801950
Class: Disease or Syndrome

Score 0.3 or more (2):
SPECC1L, MID1

Score 0.1 to 0.3 (1):
- SPECC1L-ADORA2A (SPECC1L-ADORA2A readthrough (NMD candidate))

Score below 0.1, mostly text-mined (10):
- MID2 (midline 2)
- RMDN1 (regulator of microtubule dynamics 1)
- RMDN3 (regulator of microtubule dynamics 3)
- SYBU (syntabulin)
- RMDN2 (regulator of microtubule dynamics 2)
- PTPA (protein phosphatase 2 phosphatase activator)
- PRKN (parkin RBR E3 ubiquitin protein ligase)
- SGSM3 (small G protein signaling modulator 3)
- MUL1 (mitochondrial E3 ubiquitin protein ligase 1)
- CBLL2 (Cbl proto-oncogene like 2)
